# enoximone

Organism: Homo sapiens
Source: DrugCentral

Targets (5):
- PDE3A (phosphodiesterase 3A): pIC50 5.345; enzyme
- PDE4A (phosphodiesterase 4A): pIC50 5.54; enzyme
- PDE4B (phosphodiesterase 4B): pIC50 5.54; enzyme
- PDE4C (phosphodiesterase 4C): pIC50 5.54; enzyme
- PDE4D (phosphodiesterase 4D): pIC50 5.54; enzyme
